Organism: Homo sapiens
Source: Harmonizome dataset CCLE Cell Line Gene CNV Profiles
Set type: cell line
Association: gene-cell line associations by copy number variation of gene across cell lines
Measurement: copy number variation by microarray

High copy number (79):
DGCR6, PRODH, SLC25A1, TSSK2, ESS2, GSC2, DGCR11, DGCR5, CLTCL1, MRPL40, HIRA, DGCR2, C22orf39, UFD1, CLDN5, CDC45, PI4KAP1, TMEM191B, RIMBP3, LINC00895, LINC02880, GP1BB, SEPTIN5, SEPT5-GP1BB, RTL10,
MIR4761, MIR185, ARVCF, TXNRD2, COMT, TBX1, TANGO2, GNB1L, MIR1306, TRMT2A, MIR3618, DGCR8, MICAL3, LOC284865, LINC00896, ZDHHC8, LOC388849, RANBP1, MIR1286, MIR648, DGCR6L, FLJ41941, TLE4, RTN4R, GAB4,
CECR7, HSFY1P1, ZNF74, KLHL22, DISC1, POM121L4P, TMEM191A, MED15, LRRC74B, P2RX6P, SLC7A4, P2RX6, SCARF2, AIFM3, THAP7-AS1, LZTR1, THAP7, LRRC74BNL, TSNAX-DISC1, BCRP2, CRKL, CCT8L2, TPTEP1, USP18, XKR3,
SERPIND1, SNAP29, ANKRD62P1-PARP4P3, PI4KA

Low copy number (23):
STC2, MIR585, PLPP4, LINC00343, HTRA1, SHF, SIGLEC11, RASGEF1A, KHDRBS2, FAM135B, CBR3-AS1, NEDD4L, CALN1, SLIT3, PHLDA2, NAP1L4, SNORA54, CARS1, CDKN1C, SLC67A1-AS, SLC67A1, NRXN1, ZNF490

Gene list: HS294T
Human melanoma cell line. (BRENDA Tissue and Enzyme Source Ontology, BTO_0003467)
